negative regulation of response to dna damage stimulus
Homo sapiens, Harmonizome dataset GO Biological Process Annotations

Any process that stops, prevents or reduces the frequency, rate or extent of response to DNA damage stimulus. (Gene Ontology, GO_2001021)

Link: http://amigo.geneontology.org/amigo/term/GO:2001021
Set type: biological process
Association: gene-biological process associations from curated gene annotations
Measurement: association by literature curation

Genes (43):
- SNAI1 (snail family transcriptional repressor 1)
- TMEM161A (transmembrane protein 161A)
- ACKR3 (atypical chemokine receptor 3)
- SIRT1 (sirtuin 1)
- BCL2L12 (BCL2 like 12)
- MUC1 (mucin 1, cell surface associated)
- ZNF385A (zinc finger protein 385A)
- UBR5 (ubiquitin protein ligase E3 component n-recognin 5)
- TRIP12 (thyroid hormone receptor interactor 12)
- CLU (clusterin)
- DYRK1A (dual specificity tyrosine phosphorylation regulated kinase 1A)
- TRIM32 (tripartite motif containing 32)
- SFRP2 (secreted frizzled related protein 2)
- SENP2 (SUMO specific peptidase 2)
- CCAR2 (cell cycle and apoptosis regulator 2)
- RNF169 (ring finger protein 169)
- CD44 (CD44 molecule (IN blood group))
- TAF9B (TATA-box binding protein associated factor 9b)
- TAF9 (TATA-box binding protein associated factor 9)
- USP47 (ubiquitin specific peptidase 47)
- CXCL12 (C-X-C motif chemokine ligand 12)
- ELL3 (elongation factor for RNA polymerase II 3)
- OTUB1 (OTU deubiquitinase, ubiquitin aldehyde binding 1)
- PARPBP (PARP1 binding protein)
- DDX39B (DExD-box helicase 39B)
- CDKN2D (cyclin dependent kinase inhibitor 2D)
- TWIST1 (twist family bHLH transcription factor 1)
- RPS3 (ribosomal protein S3)
- HMGA2 (high mobility group AT-hook 2)
- PSMD10 (proteasome 26S subunit, non-ATPase 10)
- MIF (macrophage migration inhibitory factor)
- TRIAP1 (TP53 regulated inhibitor of apoptosis 1)
- THOC5 (THO complex subunit 5)
- SNAI2 (snail family transcriptional repressor 2)
- KDM1A (lysine demethylase 1A)
- ING2 (inhibitor of growth family member 2)
- PGAP2 (post-GPI attachment to proteins 2)
- CD74 (CD74 molecule)
- BCL2L1 (BCL2 like 1)
- POLQ (DNA polymerase theta)
- TPT1 (tumor protein, translationally-controlled 1)
- THOC1 (THO complex subunit 1)
- MDM2 (MDM2 proto-oncogene)
